microRNA set: GO0003151 outflow tract morphogenesis
Species: Mus musculus
Database: miEAA, miRWalk GO mature

microRNAs (30):
- mmu-let-7b-5p
- mmu-miR-122-5p
- mmu-miR-130a-3p
- mmu-miR-137-3p
- mmu-miR-149-5p
- mmu-miR-150-5p
- mmu-miR-153-3p
- mmu-miR-16-5p
- mmu-miR-17-5p
- mmu-miR-182-5p
- mmu-miR-19b-3p
- mmu-miR-1a-3p
- mmu-miR-20b-5p
- mmu-miR-223-3p
- mmu-miR-23b-3p
- mmu-miR-24-3p
- mmu-miR-26a-5p
- mmu-miR-27b-3p
- mmu-miR-297a-5p
- mmu-miR-301b-3p
- mmu-miR-324-3p
- mmu-miR-340-5p
- mmu-miR-363-3p
- mmu-miR-425-5p
- mmu-miR-451a
- mmu-miR-541-5p
- mmu-miR-758-3p
- mmu-miR-7b-5p
- mmu-miR-9-5p
- mmu-miR-93-5p
